# Enterovirus H capsid protein VP1

Organism: Homo sapiens
Source: Enrichr library Virus-Host PPI P-HIPSTer 2020
Set type: human proteins that interact, or are predicted to interact, with a virus or viral protein
Resource: http://phipster.org/

Genes (61):
APP, ARHGEF4, ARRB2, ATM, ATP1B1, B2M, BAG3, BRCA1, CD4, CD55, CD8A, CSNK2A1, DIAPH1, EGFR, ELAVL1, EP300, ERBB2, EVL, EZR, FASLG, FMNL1, FN1, GRB2, GSK3B, HLA-DMA,
HLA-DPA1, HLA-DQA2, HLA-DRA, HSPA5, ICAM1, ITGA4, ITGB1, KIR3DS1, LILRB1, LILRB2, MEX3C, NPM1, PFAS, PLCG1, RAD23B, SFN, SQSTM1, SRC, SRPK2, STAT1, STAT3, SUMO1, SUMO2, TNFRSF1A, TTN,
UBC, UBD, VARS1, VCAM1, VSTM2B, YWHAB, YWHAE, YWHAG, YWHAH, YWHAQ, YWHAZ
